PMC6498404 F4
Homo sapiens, Enrichr library PFOCR Pathways 2023

Study: PMC6498404
Set type: genes read from a pathway figure of a published paper
Resource: https://pfocr.wikipathways.org/

Genes (9):
ZBTB20 BACH2 FOXP1 CD4 PC BCL6 GC FOXO1 PCX
